Gene set: TOP2
Organism: Saccharomyces cerevisiae
Source: YeastEnrichr library PPI Hubs BioGRID 2018
Set type: interaction partners of the named gene

Genes (66):
POB3, SLX8, YRA1, NFI1, CBF5, NTH1, HHF2, SIZ1, HHT1, LGE1, SPT16, ATE1, SMT3, MMS22, CSL4, URN1, RFC5, CSE4, MFT1, URA4, PUF3, DOA4, CEG1, HHT2, MUM2,
HTA2, DUN1, TOP2, SSB1, PKC1, VAM6, OLA1, CDC11, YTA6, RPC82, NOP56, HTB2, PAT1, SBP1, DSN1, ORC1, BRN1, SRS2, CKA1, YTA7, CCR4, SMC6, CKA2, MCM5, HHF1,
PDP3, REB1, CMR1, RNH203, BRE5, HTZ1, DIS3, CKB1, EGD2, NAB2, UBC9, ISW1, RFA1, SEC28, ULP2, MLP1
